Organism: Canis lupus familiaris
Source: Gene Ontology annotations
Aspect: biological process
Evidence codes: IEA electronic annotation

Genes annotated directly (3):
- BMP4 (bone morphogenetic protein 4): involved in, IEA
- FOXJ1 (forkhead box J1): involved in, IEA
- IHH (Indian hedgehog signaling molecule): involved in, IEA

Further genes annotated to more specific terms (1):
TMEM131L

GO term: negative regulation of T cell differentiation in thymus
Any process that stops, prevents, or reduces the frequency, rate or extent of T cell differentiation in the thymus.
Identifier: GO:0033085
Synonyms: negative regulation of thymic T cell differentiation; negative regulation of thymocyte cell differentiation; negative regulation of thymocyte differentiation
Parent terms: is a regulation of T cell differentiation in thymus; is a negative regulation of T cell differentiation
Regulates: negatively regulates T cell differentiation in thymus
Child terms with annotated genes: negative regulation of immature T cell proliferation in thymus (3)
